GO term: cortical microtubule cytoskeleton
Species: Schizosaccharomyces pombe
Database: Gene Ontology annotations
Description: The portion of the microtubule cytoskeleton that lies just beneath the plasma membrane.
Identifier: GO:0030981
Parent terms: is a cortical cytoskeleton; part of microtubule cytoskeleton
Child terms with annotated genes: horsetail-astral microtubule array (1); cortical microtubule (12)
Aspect: cellular component
Evidence codes: IDA direct assay

Genes annotated directly (4):
- dhc1 (dynein heavy chain, minus-end directed microtubule motor Dhc1): is active in, IDA (existence overlaps meiotic prophase I) PMID:20298435
- dli1 (meiotic dynein intermediate light chain Dli1/Dil1): is active in, IDA (existence overlaps meiotic prophase I) PMID:20298435
- dic1 (meiotic dynein intermediate chain Dic1): is active in, IDA (existence overlaps meiotic prophase I) PMID:20298435
- dlc1 (dynein light chain Dlc1): is active in, IDA (existence overlaps meiotic cell cycle phase) PMID:11907273

Further genes annotated to more specific terms (11):
ssm4, dam1, klp6, tip1, klp2, tea1, tea2, mal3, klp5, tea4, ase1
